Capitate-hamate fusion
Homo sapiens, DisGeNET, all sources

UMLS: C1857002
Class: Finding

Score 0.1 to 0.3 (8):
ATP7A EVC FGFR3 FLNA FLNB GLI1 DYNC2LI1 EVC2
